GOBP_CLEAVAGE_IN_ITS2_BETWEEN_5_8S_RRNA_AND_LSU_RRNA_OF_TRICISTRONIC_RRNA_TRANSCRIPT_SSU_RRNA_5_8S_RRNA_LSU_RRNA
Homo sapiens, MSigDB 2026.2.Hs, GO biological process

cleavage in ITS2 between 5.8S rRNA and LSU-rRNA of tricistronic rRNA transcript (SSU-rRNA, 5.8S rRNA, LSU-rRNA)

Exact source: GO:0000448

Members (9):
BOP1 LAS1L MDN1 NOL9 PELP1 RPL37 SENP3 TEX10 WDR18
